Organism: Homo sapiens
Source: CellMarker 2.0
Tissue: Olfactory neuroepithelium
Condition: normal

Marker genes (5):
- CBX8 (chromobox 8): experiment (PMID 32066986)
- LHX2 (LIM homeobox 2): experiment (PMID 32066986)
- EBF2 (EBF transcription factor 2): experiment (PMID 32066986)
- OLIG2 (oligodendrocyte transcription factor 2): experiment (PMID 32066986)
- GNG8 (G protein subunit gamma 8): experiment (PMID 32066986)

Cell type: Immature neuron, Olfactory neuroepithelium
Cell Ontology: CL:0000540
Papers: Single cell analysis of olfactory neurogenesis and differentiation in adult humans. Nature neuroscience 2020 (PMID 32066986)
